# ABC-type taurine transporter transporter activity

Organism: Rattus norvegicus
Source: Gene Ontology annotations
Aspect: molecular function
Evidence codes: IEA electronic annotation; ISO sequence orthology

Enables the transfer of taurine from one side of a membrane to the other according to the reaction: ATP + H2O + taurine(out) = ADP + phosphate + taurine(in).

Genes annotated directly (1):
- Slc36a1 (solute carrier family 36 member 1): enables, IEA; ISO

Identifier: GO:0015411
Synonyms: taurine ABC transporter
Parent terms: is a taurine transmembrane transporter activity; is a ABC-type alkanesulfonate transporter transporter activity
